mmu-miR-3473b
Mus musculus, Enrichr library miRTarBase 2017

Set type: experimentally supported targets of a microRNA
Resource: http://mirtarbase.mbc.nctu.edu.tw/

Genes (16):
- Adamts14 (ADAM metallopeptidase with thrombospondin type 1 motif 14)
- Adarb1 (adenosine deaminase, RNA-specific, B1)
- Ago1 (argonaute RISC catalytic subunit 1)
- Aoc3 (amine oxidase, copper containing 3)
- Armc2 (armadillo repeat containing 2)
- Cpox (coproporphyrinogen oxidase)
- Csf2rb (colony stimulating factor 2 receptor, beta, low-affinity (granulocyte-macrophage))
- Kif15 (kinesin family member 15)
- Matcap1 (microtubule associated tyrosine carboxypeptidase 1)
- Nav2 (neuron navigator 2)
- Padi2 (peptidyl arginine deiminase, type II)
- Pkd2 (polycystin 2, transient receptor potential cation channel)
- Rasa2 (RAS p21 protein activator 2)
- Slc25a5 (solute carrier family 25 (mitochondrial carrier, adenine nucleotide translocator), member 5)
- Trak1 (trafficking protein, kinesin binding 1)
- Xpo7 (exportin 7)
